Organism: Mus musculus
Source: miEAA, GO Annotations indirect mature

microRNAs (1):
- mmu-miR-155-5p

microRNA set: regulation of dendritic cell differentiation (GO:2001198)
